Gene set: Y-79
Species: Homo sapiens
Database: Enrichr library DepMap CRISPR GeneDependency CellLines 2023
Set type: genes whose CRISPR knockout reduces the fitness of a cancer cell line
Resource: https://depmap.org/

Genes (281):
COIL, CCDC137, XRCC2, TYRO3, NDUFA13, MIX23, LIMD2, FURIN, EMC6, IDH3A, REV3L, LHX3, FBLIM1, MED19, ADH5, LIG1, ZNF273, TSEN34, SLC35A2, LDB1, PYM1, DNLZ, NXT1, ZC3H4, GET1,
ENSA, SFR1, PITRM1, H2AC8, EEFSEC, BRIP1, CWC25, GPI, HNRNPA1, IMMT, PTAR1, CENPF, MCMBP, NSMCE2, KIF2C, CEP55, LRP8, YWHAG, GET4, EMC1, SEPHS1, PLEKHM1, AGPAT5, PEF1, SSBP3,
GOLGA8R, POLR1G, BET1, TXNRD1, EXOC4, YEATS2, SPATA31A7, NPEPPS, AHCYL1, OR2L5, PRB2, PSTK, INTS15, OGA, DDX1, ABRAXAS1, POLR2M, FANCI, MAP1LC3B, XRCC1, ADAT3, ATAD5, OLFML3, COG4, CUL2,
PPY, FAAP100, CCDC144A, DICER1, WDR86, TMSB10, FAM50A, PNKP, CEP135, OXSM, CEP131, TUBE1, OR1E2, HAPLN2, IGF1R, RFWD3, MEMO1, NSMCE1, C17orf58, TADA3, YME1L1, LRRC37B, MYBL2, NACA2, UBE3D,
HK2, SDHAF2, TOMM70, CPNE7, TADA2A, BARD1, UBB, BAP1, SLC2A1, H1-4, CRYGD, DYRK1A, MICOS10, CIAO2A, DIAPH3, GOLGA8M, SLC30A9, SEC24C, ROCK2, CDIN1, KRTAP5-3, FANCE, EMC4, HUS1, USP18,
HEMK2, GLRX3, TEDC2, LGALS9B, CFAP53, DROSHA, SLC25A5, SLC31A1, MXRA7, FAAP24, FANCF, PDPR, MED10, BRCA2, AMY2A, HEATR3, AP3S1, STMN1, PRR30, EIF5AL1, AKIRIN1, SLC25A38, LCE1B, RALA, OR1D5,
SLC25A10, TRMT61A, ESCO2, RTTN, SLC4A5, UNC50, LRRC37A3, CA5A, PNISR, H3-3B, CACNB3, H2AC7, TSLIG3B, KIF18B, OTP, C9orf78, DRG1, SLX9, CIP2A, C16orf86, MED15, SLC16A1, GOLGA8N, OR4C46, TEDC1,
MDM2, CSH2, VPS45, CTBP2, TBC1D28, GGTLC1, CHTF8, SLC25A41, FANCA, ACAA2, MRE11, DCAF6, CENPX, KRTAP5-1, OTX2, TAF5L, NASP, XRCC4, TUBD1, MED24, HOXD13, SUPT20H, POM121, SLC3A2, CAMLG,
OR10C1, METTL15, SIVA1, LENG8, PSTPIP2, RBSN, H3C1, SMARCA4, CEP85, RCOR2, UBE2V1, PRDX6, CPAMD8, FOXM1, ZNHIT1, PTTG1, KRTAP10-1, SEPHS2, KIF22, MDM4, OR10A4, STAG2, EXOC8, FANCM, ZNF91,
NEUROD1, LRRC37A2, NUTM2A, MED13, E2F3, ARK2N, FANCD2, H2BC3, NFE2L3, USP17L13, INTS14, PRKRIP1, ERCC4, SMARCC1, USE1, RSAD1, SPINT1, MYCN, CNN2, SMARCD1, NFKBIE, SALL1, SINHCAF, EGLN2, KIF14,
MAN1A2, AIFM1, PTBP1, RAD51B, PPM1D, CHD1, CCNC, TOR2A, NME2, MED7, PRDM10, AQP7, STEEP1, ZNF674, MAPRE1, FRG2C, ISL2, RTRAF, SEPSECS, UTP14A, VPS37C, WAPL, STX12, SLX4, DNAJC19,
BTAF1, COXFA4, EXO1, MGAT1, KRTAP10-9, PRAMEF20
